Gene set: GOBP_REGULATION_OF_ATP_DEPENDENT_ACTIVITY
Species: Mus musculus
Database: MSigDB 2026.2.Mm, GO biological process
Description: regulation of ATP-dependent activity
Exact source: GO:0043462

Members (48):
Hnrnpu, Tsc1, Fxyd2, Myh6, Vmp1, Tpm2, Plscr1, Cnn3, Mrln, Sln, Dnajc9, Setmar, Dnm2, Adrb2, Ublcp1, Tnni3, Tpm1, Tnnt2, Ssbp1, Fgf10, Chtop, Napb, Casr, Tlr9, Erln,
Casc3, Zc3hav1, Tnnc1, Tor1aip1, Napa, Zfas1, Pln, Strit1, Arln, Tor1aip2, Pxk, Tnnt3, Tmem64, Rgn, Dnajc24, Ahsa1, Oxa1l, Atp2a1, Vcpkmt, Dnajb2, Ltf, Nr3c2, Dnajb11
